nsf
Homo sapiens, Harmonizome dataset GeneRIF Biological Term Annotations

N-ethylmaleimide-sensitive factor.  (NCBI Entrez Gene Database, 4905)

Set type: biological term
Association: gene-biological term associations from literature-supported statements describing functions of genes
Measurement: association by literature curation

Genes (8):
ADRB2, CLINT1, GABARAP, GABARAPL2, NSF, PTPN9, TGM2, TXN
